Organism: Homo sapiens
Source: Harmonizome dataset HMDB Metabolites of Enzymes
Set type: metabolite
Association: protein-metabolite associations by manual literature curation
Measurement: association by literature curation

Genes (34):
- APOA1 (apolipoprotein A1)
- APOA4 (apolipoprotein A4)
- APOA5 (apolipoprotein A5)
- APOB (apolipoprotein B)
- APOC3 (apolipoprotein C3)
- APOE (apolipoprotein E)
- CD36 (CD36 molecule (CD36 blood group))
- CEL (carboxyl ester lipase)
- CES1 (carboxylesterase 1)
- CETP (cholesteryl ester transfer protein)
- CPT1A (carnitine palmitoyltransferase 1A)
- CPT1B (carnitine palmitoyltransferase 1B)
- CPT2 (carnitine palmitoyltransferase 2)
- DGAT1 (diacylglycerol O-acyltransferase 1)
- DGAT2 (diacylglycerol O-acyltransferase 2)
- LIPA (lipase A, lysosomal acid type)
- LIPC (lipase C, hepatic type)
- LIPE (lipase E, hormone sensitive type)
- LIPF (lipase F, gastric type)
- LIPG (lipase G, endothelial type)
- LPL (lipoprotein lipase)
- MGLL (monoglyceride lipase)
- MOGAT1 (monoacylglycerol O-acyltransferase 1)
- MOGAT2 (monoacylglycerol O-acyltransferase 2)
- MOGAT3 (monoacylglycerol O-acyltransferase 3)
- MTTP (microsomal triglyceride transfer protein)
- P4HB (prolyl 4-hydroxylase subunit beta)
- PLB1 (phospholipase B1)
- PNLIP (pancreatic lipase)
- PNLIPRP1 (pancreatic lipase related protein 1)
- PNLIPRP2 (pancreatic lipase related protein 2 (gene/pseudogene))
- PNPLA3 (patatin like domain 3, 1-acylglycerol-3-phosphate O-acyltransferase)
- PNPLA4 (patatin like domain 4, phospholipase and triacylglycerol lipase)
- SLC27A1 (solute carrier family 27 member 1)

Set: TG(22:2(13Z,16Z)/22:6(4Z,7Z,10Z,13Z,16Z,19Z)/22:6(4Z,7Z,10Z,13Z,16Z,19Z))
Link: http://www.hmdb.ca/metabolites/HMDB54629
